Organism: Homo sapiens
Source: Probes & Drugs

Targets (9):
- GABRA1 (gamma-aminobutyric acid type A receptor subunit alpha1): biochemical pActivity 6.21
- GABRA2 (gamma-aminobutyric acid type A receptor subunit alpha2): biochemical pActivity 6.21
- GABRA3 (gamma-aminobutyric acid type A receptor subunit alpha3): biochemical pActivity 6.21
- GABRA4 (gamma-aminobutyric acid type A receptor subunit alpha4): biochemical pActivity 6.21
- GABRA5 (gamma-aminobutyric acid type A receptor subunit alpha5): cellular pActivity 5.65
- GABRB1 (gamma-aminobutyric acid type A receptor subunit beta1): biochemical pActivity 6.21
- GABRB2 (gamma-aminobutyric acid type A receptor subunit beta2): cellular pActivity 6.53
- GABRB3 (gamma-aminobutyric acid type A receptor subunit beta3): cellular pActivity 5.65
- GABRG2 (gamma-aminobutyric acid type A receptor subunit gamma2): biochemical pActivity 6.21

Compound: PD091765
